Heart Diseases
Mus musculus, miEAA, miRWalk Diseases mature

microRNAs (5):
- mmu-miR-133a-3p
- mmu-miR-195a-5p
- mmu-miR-206-3p
- mmu-miR-21a-5p
- mmu-miR-320-3p
